# idiopathic generalized epilepsy 20

Organism: Drosophila melanogaster
Source: Alliance of Genome Resources disease annotations
Evidence codes: IEA electronic annotation

A generalized epilepsy characterized by partial epilepsy, with onset usually early in the first decade of life, that evolves to include complex partial seizures and secondary generalized tonic-clonic seizures associated with focal, and sometimes diffuse, EEG abnormalities that has material basis in compound heterozygous mutation in the ZFHX3 gene on chromosome 16q22.

Associated genes (1):
- zfh2 (Zn finger homeodomain 2): implicated via orthology, IEA based on ZFHX3 (Hsa)

Identifier: DOID:0070783
Synonyms: EIG20
Parent terms: is a autosomal recessive disease; is a Idiopathic Generalized Epilepsy
